Phenotype: chemical compound excretion: increased (isobutanol)
Species: Saccharomyces cerevisiae S288C
Database: Saccharomyces Genome Database phenotype annotations
Parent terms: is a chemical compound excretion: increased

Genes whose perturbation gives this phenotype (1):
- ILV1 (threonine ammonia-lyase ILV1): reduction of function, classical genetics PMID:35020456
